Organism: Escherichia coli K-12
Source: Gene Ontology annotations
Aspect: biological process
Evidence codes: EXP inferred from experiment; IDA direct assay; IEA electronic annotation; IMP mutant phenotype

Genes annotated directly (4):
- mreB (dynamic cytoskeletal protein MreB): involved in, IMP PMID:2656641
- dicB: acts upstream of or within, EXP PMID:2137246; IDA PMID:27466443; IMP PMID:3041373
- sulA: acts upstream of or within, IMP PMID:6998947 | involved in, IMP PMID:8432706; IEA
- kilR (inhibitor of FtsZ): acts upstream of or within, IMP PMID:8752325

Further genes annotated to more specific terms (4):
ymfM slmA queE cbtA

GO term: negative regulation of cell division
Any process that stops, prevents, or reduces the frequency, rate or extent of cell division.
Identifier: GO:0051782
Synonyms: down regulation of cell division; down-regulation of cell division; downregulation of cell division
Parent terms: is a negative regulation of cellular process; is a regulation of cell division
Regulates: negatively regulates cell division
Child terms with annotated genes: negative regulation of cytokinesis (5)
